GO term: glycolipid transport
Species: Macaca mulatta
Database: Gene Ontology annotations
Description: The directed movement of glycolipids, compounds containing (usually) 1-4 linked monosaccharide residues joined by a glycosyl linkage to a lipid, into, out of or within a cell, or between cells, by means of some agent such as a transporter or pore.
Identifier: GO:0046836
Parent terms: is a lipid transport; is a carbohydrate derivative transport
Child terms with annotated genes: glycolipid translocation (1); ganglioside GM1 transport to membrane (1)
Aspect: biological process
Evidence codes: IEA electronic annotation

Genes annotated directly: involved in, IEA (4):
- ARF1 (ADP ribosylation factor 1)
- CLN3 (CLN3 lysosomal/endosomal transmembrane protein, battenin)
- PLEKHA8 (pleckstrin homology domain containing A8)
- PLTP (phospholipid transfer protein)

Further genes annotated to more specific terms (2):
- PSAP (prosaposin)
- RFT1 (RFT1 glycolipid translocator homolog)
